Organism: Homo sapiens
Source: Enrichr library Chromosome Location hg19
Set type: genes lying in a chromosome band
Resource: http://hgdownload.cse.ucsc.edu/downloads.html

Genes (22):
ARHGAP27, ARL17A, ARL17B, CRHR1, KANSL1, KANSL1-AS1, LINC02210, LINC02210-CRHR1, LRRC37A, LRRC37A2, LRRC37A4P, MAPK8IP1P2, MAPT, MAPT-AS1, MAPT-IT1, MIR4315-1, MIR4315-2, NSF, NSFP1, PLEKHM1, SPPL2C, STH

Set: chr17 ctg5 hap1
